Factor: ESR1 (estrogen receptor 1) (part 4 of 19)
Species: Homo sapiens
Database: GTRD 20.06
Method: at least one ChIP-seq meta-cluster of the factor in the promoter, -1000 to +100 bp from the transcription start site

Bound genes, continued:
RNA5SP126 BIRC6-AS2 NPNT AC011468.1 ENSG00000279827 RNA5SP495 RUFY3 RNF139 AC117490.2 LINC00635 AC100791.2 AL136301.1 ENSG00000250645 NAT16 EPHX4 MIR6500 ENSG00000234189 LOC105370185 MAD1L1 ENSG00000240919 ENSG00000223716 ZRANB2 CMTM8 AL354919.2 OR56B2
ENSG00000242735 MIR340 AC092447.8 PAN3 ENSG00000237092 AC018541.1 KLF13 CCN4 HSFY1P1 ENSG00000240298 ENSG00000250678 ENSG00000231747 GNA14-AS1 HCRT ENSG00000266978 AC104794.4 ENSG00000230035 RNU6-120P LINC02294 KRTAP10-8 PPP1R15A OTOP1P1 LINC03009 ENSG00000258671 SLC38A8
RNU6-522P OR7E159P ENSG00000234625 AL135960.1 ENSG00000267691 WDFY3 TMEM179B RPL7P19 AL133343.1 KCNMB4 AL031587.2 SYCP2 NID1 ENSG00000260971 TRAV12-2 CDC26 ENSG00000279764 ENSG00000277013 AC009320.1 NHP2 SOX14 ENSG00000238287 PLIN5 FKBP14 ENSG00000201066
U7 AC008972.1 RNU6-349P KCNH6 NUF2 USP22 CFAP20 KLHL27 TSEN15 ASB10 KCTD21-AS1 LOC124905293 RPL39P28 DNAJB5 ENSG00000279575 MYCNUT NTNG2 LOC105369558 TRDD3 ENSG00000274235 AC102953.2 DDHD1 FER1L6-AS2 CRISP3 SNORD116-13
BALR6 ENSG00000280368 ENSG00000225976 GPRC5C E2F5 HYCC2 ENSG00000258900 RBMX CEACAM18 LEPR MIX23 MIR4448 PHF14 LOC100420466 RPS13P1 MIR381HG RN7SKP14 ENSG00000225746 C19orf48P ENSG00000280340 SOCS5 ENSG00000205596 AL158055.1 ENSG00000257376 SNORA50D
MTX1 SAMD3 RNU6-1256P NHLH2 ARL14 JAKMIP1-DT ENSG00000213279 ENSG00000213050 SNORA68 PTX4 NAA35 ENSG00000279805 MIRLET7D SDR42E2 MIR941-4 CAPN14 ENSG00000253930 RNVU1-6 IER3 RNA5SP421 EDRF1-DT AC100861.2 TMEM185B LOC105372703 MTND5P19
NALT1 CDC42BPA ENSG00000280069 AC141002.1 LTB4R2 ENSG00000272523 MTND4LP20 AC024681.2 AC012451.1 FMO1 LTBP2 IGHV4-55 AGBL5-AS1 SNORD116-28 SNORD11 NLGN4X ENSG00000228799 MIR7977 KRT14 AC087292.1 RNU6-1214P AC068492.1 PIK3CA-DT ENSG00000263585 AC004828.1
AC015795.1 UBE2F ENSG00000261017 AHCYP5 AC068700.1 ENSG00000259021 AC114488.3 MTND5P10 LINC01772 A2M-AS1 LOC101927657 ENSG00000214106 ENSG00000234336 KRT84 LOC101927511 KRT18P25 AL133396.2 AC016747.3 ENSG00000266771 MIR548K AF106564.1 ENSG00000248799 MIR4311 SYNCRIPP1 SNORD64
ENSG00000229127 RPL26P35 MYO18A ENSG00000279061 ETFBKMT OSTF1 ENSG00000258271 AC079248.1 CHD2 CT55 IGHVIII-13-1 LOC100505774 ENSG00000232098 ENSG00000259676 NLRX1 TWSG1-DT ENSG00000235871 GLRX5 ENSG00000279421 ENSG00000223631 AC108142.1 HBQ1 OR7E128P LINC00707 AC022447.7
INPPL1 ENSG00000224540 LOC105374974 ENSG00000283553 AL589684.1 ENSG00000250568 RNU7-92P MIR5197 KISS1 FIP1L1 FLRT2 AZIN1 ENSG00000229466 AL049748.1 CYB5D2 MYO7A ENSG00000241572 LOC101930028 AC137630.3 TEX55 PPP1R15B CCPG1 KRTAP19-7 ENSG00000228020 MMGT1
AL133304.1 AL139349.1 ENSG00000169084 ENSG00000279507 ENSG00000248118 LINC02654 ANGPTL3 IKBKB RPL6P10 ENSG00000258856 FAM149B1P1 ALKBH7 TGM4 ENSG00000237806 ARL17A ENO1P1 AC004584.1 GTF2I-AS1 MIR4695 SPRR1B SSTR3 ENSG00000217862 ENSG00000256248 PIP4K2B MGC12916
ENSG00000248349 RBMS2 MIR6825 BCAM PTPA ENSG00000250031 PTOV1 LOC105378044 LSM1P2 SLC9A3P3 PRMT5-DT AL450442.1 DRAM1 ENSG00000225795 RPL7AP65 ENSG00000232815 CENPCP1 LINC01111 RPS27L AC089998.1 TRIM39 RNA5SP55 AC083799.1 ENSG00000237396 RNU6-1322P
IL12A-AS1 PAXBP1P1 FOXF2 FTO RUNDC3A RN7SL330P AC026583.1 AC021491.4 ENSG00000253144 FBXO42 LINC00354 AP2S1 AC107886.1 ENSG00000267748 ARID1B ENSG00000266288 LINC00857 ENSG00000260914 RN7SL804P SSBP2 RNU6-988P HS1BP3-IT1 KRTAP12-1 CFAP144P1 RNU6-891P
MIR4495 ENSG00000283620 RPL37P6 CENPP ENSG00000249996 ENSG00000213205 RNU4-67P CD19 AC005253.1 LOC100289470 NTAN1P2 MIR4483 RPS2P15 APOL2 OR10AH1P ENSG00000283143 OR51K1P ENSG00000217585 ENSG00000234922 LHX3 VPS51P5 RDXP1 CCDC144NL BIN2P2 C10orf95
SPTA1 LRRC23 RAVER2 ENSG00000235743 ENSG00000270593 ENSG00000239650 SLC6A8 SLCO1B3-SLCO1B7 RBM47-AS1 LOC124900528 OR51C4P ENSG00000254127 ENSG00000270441 ST8SIA6-AS1 ENSG00000228790 ENSG00000259475 RPL27P11 SPAG1 KCNIP1-AS1 PARP11 RNA5SP160 ENSG00000279478 PDLIM1P4 RANBP3-DT PRR25
LINC00294 ENSG00000277748 PABPC5-AS1 METTL5P1 THAP12P5 RBISP5 TSNARE1 IGLV1-41 DUSP21 ENSG00000259228 RNA5SP68 AL359643.2 AL157937.1 AL162595.2 RIT1 XDH ASS1P7 ENSG00000266920 ENSG00000244239 CREM AC027279.2 ENSG00000258935 ENSG00000257986 ENSG00000231802 MTCO2P19
ENSG00000253915 HTR3C SINHCAFP3 TRIB2 AC009086.2 RPL22P18 ENSG00000275666 ENSG00000259642 PPM1N ENSG00000225675 RPL7AP40 AC108488.2 AC017048.3 RPS27A GPHRB MIR326 ENSG00000269945 OR5D13 FAM157A MTFMT ENSG00000228459 KCNA6-AS1 AC073343.2 MKRN3 ENSG00000196951
GLYAT ENSG00000271621 ENSG00000244585 AC007370.1 LINC00303 FAHD2A MTTP ENSG00000279082 ITPRIPL1 ENSG00000279370 LBR LOC101928844 RPS15AP8 OR6C75 UFC1 MIR4648 ENSG00000230695 RNA5SP76 YBX1P4 RN7SKP3 OR10A2 DGKH AC108488.1 LOC124903419 LCE2D
MSMB RNU7-193P ZNF475 ENSG00000264193 ENSG00000283251 ENSG00000243981 TBC1D31 LINC02753 CAPN9 FKBP8 SLC35D4 ENSG00000243995 RNA5SP480 AC034229.2 SSBL5P ENSG00000234282 TMEM229A CINP URAHP SCLY AC011731.1 LOC100420011 AC004466.3 ALG1L5P ALYREF
SGF29 AL592435.2 LINC01682 ENSG00000261039 AL133406.3 ARSA NIT1 ENSG00000230271 MAP3K15 MIR6777 RN7SL732P SNAP23 TMPRSS9 PDCD6 ENSG00000187695 SEMA4G TTC12 RALGAPA2 LOC100419704 PTGR1 ENSG00000246250 MARVELD1 BSCL2 ENSG00000283269 RNA5SP157
ENSG00000215263 ENSG00000265451 AL512283.1 COX4I1 RN7SL223P ENSG00000260281 TRAPPC6A RPS3P6 FMNL1 BTN1A1 ENSG00000232081 MGME1 ENSG00000276206 ENSG00000223562 ENSG00000255489 CYP1D1P NUP210P1 SSU72P1 RNU6-400P BNIP3P38 PRLHR DAPK2-AS1 AC018690.1 RPL30P1 ENSG00000236692
IGHV3-16 AC009495.2 LXN ALG1L3P DEFB135 LEMD2 COX17 MIR629 KDM4D RNU6-809P DAZAP1 AC009152.1 ALPK2-AS1 AL592402.1 OR10W1 ENSG00000278887 LIPJ ENSG00000274396 ENSG00000257476 DDX10 AP002008.1 SUMF2 ENSG00000226243 SLBP CYB5R3
ENSG00000231153 LOC105370061 CETN2 RN7SL618P RN7SL130P ENSG00000253667 ARF4 YRDCP2 IDH3A ENSG00000229672 ENSG00000218996 AC069234.1 HLA-A LOC105378242 CRTAC1 AL157392.4 ENSG00000271100 LOC105375903 LOC105372705 RN7SL204P LOC102723971 RNY4P30 ENSG00000237672 ENSG00000202217 KANK3
AUP1 ENSG00000260990 MIR3663 ZNF234 LOC441179 CYCSP55 ADAM23 RPL34P12 ENSG00000218698 ATP6V1E1 ENSG00000252211 AC020978.4 ATP2A2 ENSG00000280167 HPCAL4 AC010551.2 MOCS1 MIR4287 IFT81 AC006116.4 IRS4 ADNP-AS1 ATF4 CDC23 MRPS12
KASH5 AC005498.1 AC009487.3 ENSG00000225126 POLR2H ENSG00000258282 ENSG00000219392 AL031432.1 STK11 SCX LINC01668 OR4K15 DVL2 SH2B1 RAB40A ZDHHC11 ENSG00000280028 ENSG00000215546 TMEM97 TGFBR3 MIR8079 ATP5MFP2 ENSG00000265008 TMEM71 LOC100859919
CCDC61 AP001269.4 LGALS9 AL031767.1 ENSG00000227624 ENSG00000279985 KRTAP3-3 PKMYT1 NMNAT3 AP003354.1 MIR4470 IFI27L2 AC012038.2 ENSG00000228485 LOC124900239 SCRN3 AC092436.3 LOC101928525 SLC2A13 GFOD3P ENSG00000254855 ENSG00000230911 ENSG00000279606 DDX39A AC008269.2
ARL6IP5 ENSG00000227711 ENSG00000271900 C1QTNF12 ENSG00000230183 RBM4 MED18 AC006013.1 PTCHD4 LINC02985 INTS1 CNP LOC124900560 ENSG00000268140 NEO1 CD248 ABCB4 ENSG00000223473 ENSG00000260459 AC020661.2 PRDM4-AS1 SNORD61 CSRP3 CHRDL1 RNU6-917P
ZBTB8A HARS2 RN7SL126P ENSG00000250391 ENSG00000227154 BTRC ENSG00000268790 AC026461.3 RNY1P7 RN7SL652P ENSG00000279513 TNFRSF10C MTCO2P11 CFAP43 AC106732.1 AC087463.3 GCNT7 RN7SKP279 RN7SKP50 MTND2P27 ADAM20P3 RTBDN ENSG00000236860 KRT27 AL683887.1
IL17RC ENSG00000215146 ENSG00000251427 GORASP1 ENSG00000278113 LINC00491 ENSG00000266910 AC110011.1 ENSG00000279509 ZP1 ENSG00000266933 SCAF11 SPEM2 CDK5RAP3P1 ENSG00000259286 ENSG00000231160 ATP2A3 ENSG00000225984 AC020611.2 ENSG00000255919 ENSG00000234937 MIR3679 RPL7AP79 ATP5MK RNA5SP367
ENSG00000253610 MTND6P4 CRTC2 IFT57 AL357514.1 KRT40 RNU6-1043P AL355314.2 ARSD ENSG00000248423 LINC00709 ENSG00000279246 ENSG00000280554 ENSG00000231916 WDR5B TIPIN AL445074.1 AC007637.1 ENSG00000258373 POLD4 LIF-AS1 RBM7 MT1G APPL2 RNU7-45P
LOC124904721 TAS1R1 AC093283.1 MIR205HG RPL23AP61 PLPPR4 ENSG00000219085 FLJ13224 ENSG00000168852 ACP7 RPL23AP10 TCAF1 SELENOI RNU1-17P RNU2-22P AC135388.1 RPS11P1 ENSG00000243621 ENSG00000271299 POLR3H SNORD21 GRIA2 POLR3C SMIM26 GPM6A-AS1
L3MBTL1 ENSG00000259854 LOC105370954 ABLIM1 SOD2P1 TMEM204 RN7SKP199 LOC124900184 PFN2 MIRLET7E LINC00462 MEX3C SRD5A3-AS1 RPS18P1 AL391863.1 LOC105375115 RNA5SP77 CAND2 ENSG00000257060 AC064836.2 PRDM15 TUBB8P5 RARA ENSG00000250082 AL157832.1
CYB561D2 RN7SL237P LOC124904715 MIR494 ZNF791 PTBP3 AC087463.4 ENSG00000181135 ZMYND10 RIPOR1 RNU2-12P ENSG00000249763 LAMP5 AP002840.2 AC007540.1 AC018445.1 EWSAT1 NIFK AC008035.1 LINC03012 ENSG00000234881 LINC01817 ENSG00000229815 ENSG00000235333 ENSG00000277718
ENSG00000243498 ENSG00000229751 EID2 LINC01255 GALM ENSG00000260341 RPS3AP32 IGLV5-45 DENND5B-AS1 HPAT5 ENSG00000236327 ENSG00000254331 ENSG00000259217 CCNYL6 ENSG00000261557 ENSG00000270694 SIGLEC10 FGF21 AL021578.1 BCL3 AL713866.1 ARFGEF1 RASAL2-AS1 ENSG00000228175 LINC00276
ENSG00000256347 CARD6 RN7SKP247 AC004156.1 RNU6-283P GNRH2 PPP1R2B ENSG00000278077 AL121892.1 ENSG00000279056 KIAA0040 CRABP1 KMT5AP3 C1orf35 WASHC4 ENSG00000272741 AC073476.3 RPF1 LINC02057 AC107993.1 ENSG00000254310 ENSG00000227482 ENSG00000225975 OTOL1 TRAV28
MIR4744 RNU6-1117P ENSG00000265125 TEX52 KRTAP2-1 SETD9 ABCB8 ENSG00000274874 VTRNA1-2 VANGL1 ENSG00000260081 TRAF5 DACT3 MTCH2P3 IGLC1 TTC31 ZFP42 ENSG00000259074 HLA-DRB6 TRPT1 DEXI RNU6-1276P HRC LOC101927575 SHLD1
DDX10P2 RNA5SP458 AC107072.1 AC073896.3 ENSG00000264876 TP53BP2 ERMN RNU6-818P ENSG00000257221 SHOX2 LINC01285 POLM SENP8 ENSG00000249572 TM4SF19-AS1 LOC105371574 ENSG00000264488 GAL3ST1 SIGLEC9 RNA5SP297 SNORD90 ENSG00000228286 RNA5SP485 LOC100422325 RNF183
AACS ENSG00000231996 RNU6ATAC7P ENSG00000267676 BCRP8 ENSG00000254555 YTHDC2 VN1R110P ENSG00000257730 MFAP2 ENSG00000283162 RNU4-63P KRT18P43 RXFP3 MACC1 NFILZ STK25 ENSG00000267154 AC005304.3 DRGX ENSG00000266969 LGI3 RPS7P7 GJA1 FAM25EP
OSER1 AC089999.2 RPL18AP6 CCDC160 SNORA74D LINC02070 LOC124902453 MIGA2 AC012181.1 H4C16 CCKAR NR1D1 ENSG00000273291 PSMA5 LIMS1 P2RX3 EIF2AK3 ENSG00000264246 LRRC37A5P MIR4725 AC008121.2 ENSG00000278029 ENSG00000253067 PPBPP2 PRSS27
AL157813.1 MAP3K2-DT COBLP1 ENSG00000257763 ENSG00000228262 SYNJ2 CCDC73 AC015853.1 ZNF852 AC007601.2 RPL7L1 TOM1L1 RN7SL268P RN7SL451P RNU6-278P MIR3657 DCP1B FAF1-AS1 ENSG00000199906 CDC34 MTCO3P46 LINC02997 STAG3L1 ENSG00000263405 RNY4P37
NDST2 RPS12P13 ZNF582-DT AL139317.1 RPS4XP8 AC009163.6 SPICP3 AL355596.1 TESC LOC643014 SH3RF1 RPS3AP20 DPCD RNU6-321P AL035420.2 ENSG00000268870 MIEF1 ENSG00000233155 ICMT SNORD72 LINC02914 AC009971.1 ENSG00000228620 ENSG00000250716 TUBGCP5
ENSG00000267245 OR7A19P ENSG00000279024 NUP210L RNMT LOC124900638 OR6C3 ZC3H14 POLB AC106730.1 ZNF224 LOC124900227 PGM1 ENSG00000239539 AC130371.1 AL359091.3 SOX5-AS1 ENTR1 ADAMTSL5 ENSG00000238055 CTNNB1 AC093607.1 H2BW2 SLC2A2 DPT
AP001628.1 RPS8P4 TRAPPC10 AC015923.1 ABR NF2 ENSG00000244062 ENSG00000242960 AC022148.1 ENSG00000251648 C1orf198 ENSG00000235501 ENSG00000257139 AL365436.2 TADA3 ZNF606-AS1 TIFA ENSG00000227118 ENSG00000280283 ENSG00000213612 AL157932.1 ZSCAN4 LOC102723896 RPL8P3 ENSG00000232765
CD93 POLR2D AC018529.1 ENSG00000248238 OCM DNAI2 CXCR1 KCNH7-AS1 ENSG00000228285 AC021237.1 ENSG00000238042 AC005330.1 NUP58 AL359921.1 AC064807.4 MIR548T KLK8 ENSG00000249623 AC096996.2 PHLDA3 ENSG00000276309 AL160004.1 TMEM168 DEFB127 AL160271.2
RNA5SP385 CT69 ENSG00000279329 COL28A1 ENSG00000177337 ENSG00000244009 PILRB IL20 ENSG00000241790 INTS5 ENSG00000279386 BABAM1 AC005529.1 TGM7 CDC20 MIR548AK AC011472.4 CACNG6 MCCC1 TMEM214 CBR3-AS1 PDCL3P6 PTGER2 AIFM1 RNU4-26P
ST7-AS1 RNU6-1305P RAB40C RN7SL655P ACO1 AL137802.2 ENSG00000214264 SIRT6 ENSG00000228755 DNLZ ENSG00000215223 H3C7 AL031668.1 ENSG00000242358 RNY1P13 RNU2-45P ENSG00000167774 SENP5 TRIML2 ENSG00000259521 SMAD1 HLCS MTARC2 IGHV1-14 LINC01657
LOC100420052 AC005070.3 AQP10 AC008676.1 ENSG00000283277 ENSG00000224769 CTF1 ENSG00000279461 AC097724.1 ACP1 ASTN2 EFR3B LPO OR52E2 SP5 AL162497.1 PLA2G4C-AS1 SNORA3A RNU6-502P UTS2R LOC107984970 PELATON LINC02270 MRPS21P8 ENSG00000280308
RNU6-159P ENSG00000226435 ENSG00000262222 LINC01872 RNU6-160P MTND4P25 HAO2 CYCSP52 SLC39A4 CYP3A4 NDOR1 CRABP2 ENSG00000250519 ENSG00000215158 LINC02432 SELENOO ENSG00000266604 KATNAL2 ENSG00000230434 KRTAP2-5P ENSG00000237757 AC021979.1 GPR25 RNU2-16P HMGB1P19
CLBA1 AC113615.1 COSMOC RPL12P26 ENSG00000214875 LOC100131785 SCRN2 AC018653.3 LOC100506869 UGT2B17 RN7SL743P ENSG00000226644 GABRG3 AL162431.1 ENSG00000267656 AF067845.5 INHBA ENSG00000229358 RNU6-377P AC112219.1 RNA5SP203 CYP4F12 TRBJ2-4 AC105914.2 MIR378A
CRIP1 DLGAP1 MST1R SEPTIN7P7 RPL18AP7 PLPPR1 PDE2A ENSG00000232200 LOC124902828 CACHD1 KIR2DL4 RNU6-1332P KRT18P52 RN7SKP125 NUP210 ENSG00000237263 AC015908.3 TENM4 NKPD1 RPL10P12 ENSG00000250455 PADI6 ENSG00000224080 WNT6 PLTP
LOC100419755 TMEM263 LATS1 AGPAT5 ENSG00000236439 AC022784.3 ENSG00000270343 RPL21P123 CCDC83 ENSG00000232380 NPS DUT-AS1 CYCSP53 LINC00239 AC092546.1 ANTXRL HMGN1P6 YJEFN3 RNU6-1001P LACTBL1 RNU6-1105P ENSG00000225416 ENSG00000256803 ARPP21 ENSG00000232104
KRT6B PSAPL1 AURKC AL354979.1 ENSG00000260033 TTC36 ENSG00000205449 LTN1 ENSG00000204031 ENSG00000272639 SPRTN ENSG00000233440 ENSG00000277427 KDR NCAM1-AS2 AC007879.1 MGAT3 ENSG00000280339 ENSG00000237784 RBM48 ENSG00000253808 LOC101927269 MPPE1 ENSG00000228507 HNRNPKP1
DMKN PCDHB8 ENSG00000187653 RNU7-194P MAJIN DNASE1L3 BOD1L2 LOC124902769 MIR7157 LINC01970 LINC00678 ENSG00000270842 ENSG00000253496 MIR30E ZNF140 ENSG00000234478 ENSG00000234721 RBM17 CSPP1 AC104417.2 IGKV3D-20 ENSG00000248996 ENSG00000277583 LL22NC03-13G6.2 RNA5SP363
PCDHB4 FAM47E ODC1 ENSG00000224032 ENSG00000277081 ENSG00000228134 MAP2 RNU7-3P EPN2-AS1 ENSG00000238286 RASSF6 LINC02064 AC073429.1 ENSG00000258387 RNU5E-9P RNU1-49P ENSG00000227054 ZIC2 SIRPD LRRC71 MARK2P19 ENSG00000236940 AL122017.1 NR2E3 AC093512.1
FAM187B2P ZNHIT1 ENSG00000248493 CNTNAP2-AS1 CLDN1 ENSG00000213877 ENSG00000253379 MIR550B1 LOC101928618 AL138955.1 PARP1P1 PLEKHA8 AL358937.1 H2BC16P ENSG00000225371 RPL23P6 HES3 BMI1P1 NDUFAF4 MTMR1 ZFP69B PLCE1-AS1 ENSG00000220758 LOC124902888 RNA5SP236
RNY3P4 AC007923.1 DDR2 HERC1 KLF11 USP40 RARRES2P10 TRAJ31 FAM151A RPL17P27 ENSG00000259717 AL109837.2 AC007619.1 PATL2 CCDC181 Metazoa_SRP SNORD18C ENSG00000235497 NPY2R UNC80 SZRD1 ENSG00000250731 ENSG00000253125 NOC4L ENSG00000213543
ENSG00000198923 GPX2 MARCHF2 LPAR1 ENSG00000267500 RPL9P25 FRMD3 ENSG00000183432 ATP5F1C RNF103 CACNA1B-AS2 MIR3913-1 BOLA2P2 RRP8 RNU1-74P RPL24P2 BTF3P14 SMPD4 RNU6-472P GP1BB RN7SL444P AC108462.1 AURKAIP1 ENSG00000249852 RPL26P13
RNU7-125P SLC18A2 LINC02363 MAP3K9 RN7SKP37 WDSUB1 RNU6-464P RNA5SP175 SLITRK4 ENSG00000254233 AC013356.4 RNU6ATAC27P RAP2B SMCR2 VCPKMT RPL18AP16 ENSG00000175779 ZNF516 ZNF366 AL031722.1 ENSG00000224962 MELTF-AS1 ENSG00000283182 ENSG00000233491 RHOT1P1
ENSG00000279692 LINC02572 AL358332.1 NCF4-AS1 GMNN ENSG00000271547 AC087260.1 ENSG00000237842 MYO16-AS1 DGKQ CCDC30 TRIP4 RPF2 ENSG00000237160 MRPS27 NAT10 SLC29A2 ENSG00000235415 UAP1 BBS10 RNU1-22P FADS2 KDM3A APOBEC3A ENSG00000249840
AL137027.1 ENSG00000232240 AC091946.2 NR6A1 SH3BGRL2 DEFB118 ENSG00000275834 GREB1L-AS1 ENSG00000237517 MAP1LC3B ENSG00000258876 GARIN4 GABARAPL2 LINC03135 ENSG00000229550 SSR1P2 MYO15B GPR84 NTNG1 LINC01567 ENSG00000232687 RNU6-1113P SNX14 ENSG00000186743 OVOL1-AS1
ENSG00000228348 PRRX2-AS1 AF064860.1 ENSG00000264187 FAM170B-AS1 TEKT5 VWCE ENSG00000258915 FTLP8 ENSG00000240759 RNU6-874P LINC02743 RN7SKP129 HPS3 HECW2 MIR323B KRTAP1-3 ENSG00000230273 PSMA3-AS1 ABHD2 LKAAEAR1 ENSG00000226864 DALRD3 AC139100.1 LOC124906380
ENSG00000261804 ENSG00000279557 LINC02449 ENSG00000278929 ASH1L-AS1 AP003785.1 PRKDC MFF-DT TBC1D9B ENSG00000269776 AC003070.1 AC020612.3 ENSG00000255714 PGLYRP2 LINC01109 KLHL31 TTC8 DAZAP2 MRFAP1L2 AP001007.2 OSBPL1A RN7SKP169 KCNMB2 CNN1 RN7SL278P
ATG12 SLC28A3 AC090607.5 CERS4 RNU6-314P MRPL47 MYBBP1A LINC02205 ZNF439 AC006033.2 PLXNA3 MAP4K3 LOC124900266 MIR7111 LOC124904072 ARL9 VN1R4 ENSG00000203362 ZNF729 ENSG00000256450 ENSG00000224100 ENSG00000278842 GAREM2 GYG1P1 ENSG00000259725
FO393419.2 C19orf53 ENSG00000181395 RNU6-520P CIROZ ZNF728 ENSG00000253959 LINC02560 MIR3130-2 AC025465.1 AC083843.3 PYCR2 LINC02215 ENSG00000278667 ENSG00000213295 LOC124902623 OR7A5 ENSG00000225850 ENSG00000242001 ENSG00000226473 AC005920.4 AC093689.1 SAP30BP AC068234.3 CALR3
HGSNAT SNAPC5 ARFGAP2 ZNF385A AC069023.1 LRIT1 TOP6BL AL365204.2 MIR4735 BAK1 RNA5SP382 MBIP GTF3C2 LINC01718 ENSG00000269304 ENSG00000226767 DCST2 RNA5SP120 ENSG00000232174 LINC01195 ENSG00000232627 NUDT11 AC104393.1 RPS2P8 SPATA46
ENSG00000271071 LOC107984827 PSMC1P4 ST3GAL4 ZNF253 ENSG00000255723 RNU6-559P ENSG00000204403 ENSG00000240359 MIR8074 MPV17L2 DPP10-AS3 AL138962.1 SASS6 ENSG00000267146 LINC03013 IGHD3-10 ASH2LP3 CFAP58-DT C7orf57 RD3L AL445493.3 HOXD13 ENSG00000275527 ENSG00000254119
AGK PAXBP1-AS1 ASCC1 SNORA26 ENSG00000260209 SLC28A2-AS1 MIR4450 ENSG00000229999 AC109347.2 ENSG00000225797 AC243830.3 SVBP ACTG1P14 ENSG00000223565 NUDT1 SH3RF3 ENSG00000255018 PRSS42P ENSG00000283256 ENSG00000214189 ZNF266 RNA5SP80 RN7SKP127 AC018552.3 SERPINA6
OR1A2 ENSG00000280422 EXOC7 OSBPL9P1 NSG1 PVALEF LRRC78P IGHD1-1 RNU4-61P RNU6-1136P AC005618.1 TMEM59L AC024559.1 ENSG00000253543 DDX47 TXNRD3 LINC01018 CD53 RNU6-658P SYNJ2-IT1 RN7SKP145 AC007036.2 SPIN2B TOP1MT RN7SKP21
ENSG00000268100 ENSG00000253917 RPL24P5 ENSG00000230240 LOC101927702 ASS1P14 RNU5F-1 ENSG00000279474 RPRM PDP1 ASS1P12 AC021180.1 PIP5K1A WIPF1 AC034229.3 RNU6-429P FAM181B EEF1A1P42 PIM1 CYP24A1 ENSG00000259250 EHHADH IGHV3-73 LOC124900563 ENSG00000159712
LRTM2 CFAP157 AC023442.2 SNORA51 LINC01108 CDV3 TBC1D3P1 ENSG00000212994 BFSP2 DYNLL1P6 LINC02125 RPS2P29 PNCK AC005828.4 ENSG00000257302 LINC02927 NXPH2 ELMO3 ENSG00000225165 LINC01270 ENSG00000225787 LINC01206 SCARNA21B BRCA1 C10orf71
PPIAP83 SMYD3 MYO7B LOC791091 ENSG00000225522 FTCD MIR587 ENSG00000272647 BPIFA2 RNVU1-32 FKBP5 SPNS3 AP007216.2 ENSG00000276418 TAAR8 LOC124900268 LINC02756 PGM2L1 TRG-AS1 AC092159.3 ENSG00000217178 DDAH1 TALDO1 LINC00928 WDR77
LOC124903750 NUDT10 FIRRE RNU4-55P LINC02192 RNU6-211P ENSG00000260188 PABPC1 PSMD14 EFNB1 AC009120.4 ENSG00000171570 GACAT1 NPC1L1 LINC00940 SLC68A1 LINC03036 PLA2G2F B3GAT1-DT MROH2A ZFP36L2 ENSG00000259039 CCT4 CECR2 TNFRSF10A
AL356488.2 ALK AL139120.1 LINC01214 OTUD3 OR2Q1P CYP4F60P RN7SL77P HNRNPA3P11 ENSG00000235095 ENSG00000236953 RNU6-1331P LOC105377329 DHRS4 AC009145.3 AC069437.1 AL133410.1 GPHRA GALNT4 ENSG00000279021 RNU7-21P AC090912.3 ENSG00000261779 IGHV3-19 LOC100419654
RNU6-855P NLRP3 MTND5P28 ENSG00000248408 OR4V1P GNMT LOC100421257 LINC02648 LOC100420053 NOMO2 ENSG00000279666 AC018638.6 ENSG00000236907 NPY SAPCD1 ARHGAP44-AS1 ENSG00000249806 LOC124905092 AC092119.3 PLXNA1 AL512652.1 ARHGEF39 HOXD10 NEFHP2 TSPAN12
HIPK1 SNORA80B LOC124900200 Z98259.1 LOC101927822 ICA1 TAL1 RPS15P8 ENSG00000275945 RFC1 ENSG00000217824 PARP9 ENSG00000268582 SOX1-OT FAM219A KIF17 INTS15 OTUD6B-AS1 RNU6-875P LOC124904114 ANAPC11 REXO1 ECI1-AS1 AC020900.1 ENSG00000228076
AC104564.3 SFTA1P MIR6859-1 LOC124901525 FAM86KP LINC01946 ENSG00000241621 MIR4435-2 MIR451B ENSG00000225365 ENSG00000265421 LOC105377043 DAG1 AL033504.1 KRT33B RC3H1-DT AL049780.2 ENSG00000270664 CFAP53P1 MIR4675 AL008636.1 KCNC4 ZBED11 RNU2-8P AL121772.2
FSHB AC073050.1 LERFS TM7SF3 AC084819.1 FRG1-DT SNW1 AC073641.1 TRPM1 ZNF221 IRF5P1 LOC100287430 DNAJC5B AC011595.1 FENDRR NDUFB9 ENSG00000249290 PCBP3 FBLN2 E2F3-IT1 FGR NOS2P1 PRIMA1 MIR503 ENSG00000232931
PHLDA1 RNU6-514P ENSG00000283452 H2AZ2-DT AC023051.1 AL162171.3 DEFB108B CD300LD-AS1 ENSG00000251186 RNU6-166P ENSG00000225711 RHCG AC108472.1 ENSG00000259987 UBTD2 RN7SL269P MIR653 MYH1 LINC01481 ATP1A3 KAZN-AS1 ENSG00000257976 TRMT112P8 RPSAP45 LPAR5
ENSG00000248564 IGHV2-5 ENSG00000282111 AC139497.1 TSR2 AP001625.2 PPP4R3C ENSG00000278905 RNU6-49P MIR194-1 EDNRB RPS18P3 ENSG00000270069 RNU6-847P ENSG00000279202 CCNL1 RTP1 LMAN2 ENSG00000283501 AC068790.9 CDK13 ARMH4 AP3B2 FOXE3 ENSG00000279799
hsa-mir-1253 UNC5B SUSD3 BLOC1S2 AL355297.2 HRGP1 KRT8P10 SGK3 ENSG00000229156 ENSG00000248568 LRRC18 ENSG00000205682 EGFLAM-AS5 ENSG00000231650 MALRD1 MIR34C NHLRC2 AL512366.1 ZNF816 ZNF417 RBMS3-AS3 ENSG00000256176 FAM124A SNIP1 ENSG00000265293
ENSG00000247735 ENSG00000270371 FLJ46284 PODXL ENSG00000278404 MRPL12 NBPF25P MIR421 LINC02766 ENSG00000258675 ENSG00000260874 ENSG00000280332 ENSG00000270780 HSD17B1 KRT83 AC005674.2 AL359851.1 LINC01734 RBM4B FLNB-AS1 MYOZ3 ENSG00000267591 RN7SL621P STC1 AC007686.3
RNA5SP509 ENSG00000200895 AC079385.2 RNU2-24P MESTIT1 LRRC40 AC055736.1 AP001021.3 ENSG00000216775 C12orf43 ENSG00000226499 ENSG00000268997 MIER1 RN7SL854P ENSG00000231207 AL031289.1 NRL RABGGTB SRP54 ENSG00000277803 MTND6P19 ENSG00000213925 SPTY2D1 ENSG00000228380 ABCB10
VAMP1 RPL34P30 AC092325.1 ENSG00000275689 IGHV3-64D AC100781.1 ENSG00000157306 ENSG00000260622 FASTK ENSG00000254843 CRACD ENSG00000236431 ENSG00000279305 ENSG00000255933 TSHR AC005307.1 AL139807.1 ENSG00000231619 JPH3 ZNF408 ENSG00000233810 SLC19A2 ENSG00000250816 LOC400622 ENSG00000263620
ARL14EPL ENSG00000237126 MPHOSPH8 H1-5 ENSG00000270897 NIFKP4 TSBP1 SNORD19 ENSG00000257513 BCAR1 CTB-1I21.1 ENSG00000215381 KRTAP9-3 OR5BL1P MIR148A MIR3936 ENSG00000264281 CACNA1F UBAP2 ENSG00000213250 AC144521.1 ICMT-DT ENSG00000253535 AL352977.2 MCM2
GADD45G HOOK3 PDE4D-AS1 MIR31 RPS3P7 LINC01805 CARD19 QRFP C1orf105 MPDZ ENSG00000243404 PGAM1 ENSG00000280828 MTCYBP31 AGO1 AC005774.2 AOAH CYP4F22 ATP7B ENSG00000179979 RWDD2B ENSG00000249084 RPL21P128 MFSD12 NDST3
KCNK13 DMRT1 ENSG00000217801 ENSG00000234816 FBXO6 PLA2G12B MOGAT1 AL691403.2 IQCC ENSG00000231967 ENSG00000279049 TMC4 ENSG00000273654 SNORD94 FEM1AP2 LYAR AC074212.1 C2CD4C CNR1 ENSG00000236514 ENSG00000253429 AC018362.2 PCDHGC5 AC023509.3 ENSG00000224337
LINC02542 LOC101929227 ENSG00000255121 RN7SL549P RNU4-83P ASTE1 ENSG00000267699 SCCPDH AC022596.2 POPDC3 ENSG00000232465 CDC42EP3 TRGJ1 ENSG00000253630 OR14K1 C6orf52 AC003092.2 ENSG00000235289 SIT1 AC016590.2 AL122008.1 MIR6858 SPMIP7 ENSG00000250316 ENSG00000232807
AC087392.5 ENSG00000251638 CCL24 RN7SL357P ENSG00000278958 MLLT1 ENSG00000229087 RN7SL700P SLC2A1-DT ADAMTS14 ENSG00000266904 SEMA4A LOC441887 AL354994.1 FIGN KLHDC3 PCYT1B DUSP22 HNRNPA3 RNU6-126P PLEKHO2 PRR29 ENSG00000276067 ENSG00000276507 LAMTOR5-AS1
LOC101927896 GTF3C1 AC120498.10 PLK3 NTN5 RN7SL670P LINC01648 VAMP8 ENSG00000225642 CCDC74B SNX12 SPATA19 HPCAL1 MCRIP2 LINC01755 ENSG00000280139 AC026202.2 ENSG00000266960 OPRL1 RNU6-477P SIN3A ENSG00000213871 LINC02622 ENSG00000248772 TTF1
ZNF732 LOC101927253 COX6A1 EDC4 GIHCG AL078612.1 ENSG00000201581 MIR3689B ENSG00000201395 P2RX1 TULP2 AL353622.2 PSMG1 RNU6-506P ENSG00000267559 SLC8A1 CERS6-AS1 AC078905.1 SAA3P KEL ACADS ENSG00000223559 ENSG00000204011 CDH6 AC066613.1
AC017076.1 RN7SL794P ENSG00000275121 GRM5-AS1 AP002383.2 AC017015.2 TIMM50 AC008592.2 MAGEB6B IGBP1P3 BIVM CMTM4 EIF3IP2 CTDSP1 HLA-DOA ENSG00000267526 ENSG00000219986 AL162253.1 RPL10L ABCC12 IL24 DEFB129 ZXDC PTK2 SPMIP2
ENSG00000219992 ENSG00000259285 PLAAT4 ENSG00000262803 AL161908.2 SLIRPP2 LOC100419775 MIR5689 LINC00604 PRKAB1 NEMP2-DT RNA5SP479 NFIA MIR4635 ENSG00000254274 CISH LINC02172 ABTB1 LOC101928417 LINC03019 ENSG00000279369 ENSG00000258316 HNRNPUL1 EEF1DP4 MIR6819
AC024575.1 ZNF470 GCC2-AS1 ABCA12 ENSG00000258968 MIR3617 MIR3153 TRBV16 PSMG2 ANTXR1 LOC105370969 EBI3 ENSG00000228751 MDS2 AP000894.3 KANTR RN7SL168P PPIEL ENSG00000250995 AC011676.1 LOC100996437 GEMIN8 COQ10B ENSG00000241362 RNU6-168P
ENSG00000255187 ENSG00000197099 FBXL19-AS1 METTL5P3 ENSG00000279608 ENSG00000279414 ARFGEF1-DT AC023469.1 ETV5 XRCC6P3 SPMIP3P1 IFI44 ENSG00000258737 PDXDC1 ENSG00000177261 LINC02111 CIBAR1 PRKAR2B LTBP4 RPL5P14 ENSG00000240006 AC245452.5 CD8B AC073389.3 ENSG00000228522
RPL21P6 AL049869.2 ILDR1 IGHVII-60-1 AC104118.1 GPR161 ENSG00000280147 AC012306.2 ENSG00000274173 AC136698.1 DUX4L45 HMGB3P18 CKAP4 SPMIP10 RNU6-448P EVI2A AL592431.1 LOC124900426 KIZ-AS1 AL031673.1 ENSG00000266101 AC016405.1 LINC02140 ENSG00000249353 ENSG00000280684
ENSG00000228502 NDN AL109741.3 RPL18P5 CRBN POLL ENSG00000217805 TMEM131L IGHV4-34 VIPR2 RN7SL417P BLCAP ENSG00000226301 SPI1 AC104758.2 ANKUB1 ENSG00000239392 ERVMER34-1 OTUD5 SUSD1 PHF5AP4 HOMER3 RDH5 POFUT1 REST
VIPAS39 PFDN6 PELP1-DT SGCB AC092800.1 ENSG00000228328 LINC01089 ENSG00000279363 RN7SL583P ENSG00000259838 ENSG00000236636 AC005261.2 ENSG00000279302 LOC124902995 MIR302A LNCMB1 DSE RNU6-661P HNRNPA2B1 PAEP RNU6-946P AC098828.2 ENSG00000228082 RPS11 ENSG00000271361
LINC00316 AC005225.3 TMEFF2 ENSG00000234695 MIR4727 ENSG00000234645 AC015540.1 ENSG00000227755 AC110769.2 AC008737.3 AC003681.1 RNU4ATAC12P ZNF654 PTRH2 ENSG00000255403 OR51B3P LINC00862 ENSG00000225415 COXFA4L3 BMP3 RAB5B RNU6-664P RPL18AP10 LINC02250 COXFA4P3
DCXR ENSG00000255866 AC068418.1 ABO ENSG00000213568 RNU6-1075P B4GALT3 HDAC6 ENSG00000269514 ENSG00000228034 LBP AL133467.2 AC008406.3 AL022328.3 RAET1E-AS1 OBI1 ARMS2 ENSG00000279426 ENSG00000274823 PIGR ACOXL AXDND1 MARK1 RPL34P9 ENSG00000266943
MIR6068 ENSG00000225613 KDM5C Z98752.1 ENSG00000268889 ENSG00000256189 AC013549.3 LOC101060164 ENSG00000230515 ENSG00000250749 TNFSF15 ENSG00000259900 GNB2 CST1 MIR96 OCEL1 NEK2-DT ENSG00000231245 AJ003147.2 CEP85L LINC02257 ENSG00000262703 ZCCHC7 TNXB RPL17P8
HEXIM2 AC084876.1 LOC124900207 RNU6-203P AC009054.2 BUD13-DT SOCS2 ENSG00000225558 SAMSN1 ENSG00000214807 PVRIG UGGT2 ANKRD13C-DT ENSG00000279716 ENSG00000235647 ENSG00000278953 ENSG00000226072 WDR87BP LINC01376 POU5F1P3 SLFN11 ENSG00000249071 MARK4 ENSG00000215811 ENSG00000237662
RNA5SP98 RTTN SLC26A3 REXO4 CHPF SYNAGE ENSG00000170409 ACAP2 ENSG00000279153 AC010266.2 RO60 LINC00347 PSMB6 UBE2C ENSG00000229064 ENSG00000242759 Z97192.1 NOP16 DRICH1 NECTIN1 ENSG00000240995 FAH EPS15-AS1 RHOA RN7SL230P
ENSG00000227173 PADI4 ZBTB39 LOC100420186 MIR1225 ENSG00000258212 C20orf141 ENSG00000215493 ATP5F1CP1 ENSG00000254185 ARL6 AC026191.1 RPL21P10 RN7SL100P SLC26A7 KPNA2P1 ENSG00000246100 ATP6V0B BMX SLC38A10 CYP4F29P ENSG00000262333 CDK7 TMPRSS11BNL ENSG00000283679
